Organism: Mus musculus
Source: Gene Ontology annotations
Aspect: molecular function
Evidence codes: IBA biological aspect of ancestor; IEA electronic annotation; IPI physical interaction; ISO sequence orthology; ISS sequence or structural similarity; NAS non-traceable author statement

Genes annotated directly (18):
- Ep300 (E1A binding protein p300): enables, IPI with UniProtKB:Q71SY5 PMID:17641689; IEA; ISO
- Rara (retinoic acid receptor, alpha): enables, IPI with UniProtKB:Q71SY5 PMID:17641689; IEA; ISO
- Gata2 (GATA binding protein 2): enables, IPI with Med1 PMID:11724781
- Gata4 (GATA binding protein 4): enables, IPI with Med1 PMID:11724781
- Tert (telomerase reverse transcriptase): enables, IPI with Smarca4 PMID:19571879; IEA; ISO
- Epas1 (endothelial PAS domain protein 1): enables, ISS; IEA; ISO
- Gata3 (GATA binding protein 3): enables, IPI with Med1 PMID:11724781
- Rxra (retinoid X receptor alpha): enables, IPI with UniProtKB:Q71SY5 PMID:17641689
- Vgll4 (vestigial like family member 4): enables, IBA
- Lhx3 (LIM homeobox protein 3): enables, IPI with Ldb1 PMID:18539116
- Gata1 (GATA binding protein 1): enables, IPI with Med1 PMID:11724781
- Hif1a (hypoxia inducible factor 1, alpha subunit): enables, ISS; IEA; ISO
- Rorc (RAR-related orphan receptor gamma): enables, IPI with Ppargc1a PMID:17476214; IPI with Ncoa1 PMID:16148126; IPI with Ncoa2 PMID:16148126
- Ctnnbip1 (catenin beta interacting protein 1): enables, IEA; ISO; ISS (part of transcription regulator inhibitor activity; part of negative regulation of canonical Wnt signaling pathway; has input Ctnnb1) PMID:11751639
- Nr4a3 (nuclear receptor subfamily 4, group A, member 3): enables, IPI with UniProtKB:O09000 PMID:12709428; IPI with Ncoa1 PMID:12709428; IPI with Ncoa2 PMID:12709428; IPI with Med1 PMID:12709428
- Hand2 (heart and neural crest derivatives expressed 2): enables, ISS; ISO; IEA
- Rora (RAR-related orphan receptor alpha): enables, IPI with Ppargc1a PMID:17476214; IPI with Ncoa2 PMID:19039140; IEA; ISO
- Gata6 (GATA binding protein 6): enables, IPI with Med1 PMID:11724781; IEA; ISO

Genes annotated directly: enables, IEA; ISO (19):
- Ccnt2 (cyclin T2)
- Smad4 (SMAD family member 4)
- Med1 (mediator complex subunit 1)
- Ppard (peroxisome proliferator activator receptor delta)
- Flywch1 (FLYWCH-type zinc finger 1)
- Pgr (progesterone receptor)
- Rela (Rela proto-oncogene, NFKB subunit)
- Smad3 (SMAD family member 3)
- Ar (androgen receptor)
- Cdk9 (cyclin dependent kinase 9)
- Zbtb17 (zinc finger and BTB domain containing 17)
- Trp53 (transformation related protein 53)
- Rpl23 (ribosomal protein L23)
- Thrb (thyroid hormone receptor beta)
- Zbtb8a (zinc finger and BTB domain containing 8a)
- Nhlh2 (nescient helix loop helix 2)
- Med6 (mediator complex subunit 6)
- Tead2 (TEA domain family member 2)
- Zbtb49 (zinc finger and BTB domain containing 49)

Genes annotated directly: enables, ISO (15):
Nfkb1, Runx1, Ahr, Nfatc1, Nr3c2, Stat1, Trerf1, Crebbp, Bex1, Cit, Pparg, Stat6, Med25, Atf7, Bex2

Genes annotated directly: enables, ISO; IEA (8):
- Creb1 (cAMP responsive element binding protein 1)
- Esr1 (estrogen receptor 1 (alpha))
- Foxo1 (forkhead box O1)
- Hnf1a (HNF1 homeobox A)
- Map3k7 (mitogen-activated protein kinase kinase kinase 7)
- Ppara (peroxisome proliferator activated receptor alpha)
- Six1 (sine oculis-related homeobox 1)
- Tfam

Complexes and other annotated entities (2):
- SAGA complex, KAT2A variant: enables, NAS PMID:11564863
- SAGA complex, KAT2B variant: enables, NAS PMID:11564863

GO term: transcription coactivator binding
Binding to a transcription coactivator, a protein involved in positive regulation of transcription via protein-protein interactions with transcription factors and other proteins that positively regulate transcription. Transcription coactivators do not bind DNA directly, but rather mediate protein-protein interactions between activating transcription factors and the basal transcription machinery.
Identifier: GO:0001223
Parent terms: is a transcription coregulator binding
